Organism: Mus musculus
Source: Mouse Genome Informatics, Mammalian Phenotype annotations of single-gene genotypes

Genes whose perturbation gives this phenotype (9):
- Cav1 (caveolin 1, caveolae protein): Cav1<tm1Kur>/Cav1<tm1Kur> PMID:11498544
- Cftr (CF transmembrane conductance regulator): Cftr<tm1Unc>/Cftr<tm1Unc> PMID:9399953
- Cxcr3 (C-X-C motif chemokine receptor 3): Cxcr3<tm1Wwh>/Cxcr3<tm1Wwh> PMID:15254596; Cxcr3<tm1Wwh>/Y PMID:15254596
- Dkc1 (dyskeratosis congenita 1, dyskerin): Dkc1<tm1Ppp>/Y PMID:12522253
- Egr1 (early growth response 1): Egr1<tm1Jmi>/Egr1<tm1Jmi> PMID:19679873
- Plat (plasminogen activator, tissue): Plat<tm1Mlg>/Plat<tm1Mlg> PMID:10880388
- Plau (plasminogen activator, urokinase): Plau<tm1Mlg>/Plau<tm1Mlg> PMID:10880388
- Ptgs2 (prostaglandin-endoperoxide synthase 2): Ptgs2<tm1Jed>/Ptgs2<tm1Jed> PMID:11290559
- Upk1a (uroplakin 1A): Upk1a<em2Mgef>/Upk1a<em2Mgef> PMID:36042152

Phenotype: pulmonary interstitial fibrosis
formation of fibrous tissue within the interstices of the lung as a result of repair or a reactive process
Identifier: MP:0003426
Parent terms: is a abnormal lung interstitium morphology; is a pulmonary fibrosis
